Set: Tracheomalacia
Species: Homo sapiens
Database: Harmonizome dataset DisGeNET Gene-Disease Associations
Description: A tracheal disease characterized by flaccidity of the tracheal support cartilage. (Human Disease Ontology, DOID_0060313)
Link: https://www.disgenet.org/browser/0/1/0/C0948187
Set type: disease
Association: gene-disease associations curated from genetic association studies
Measurement: genetic association by data aggregation from genome-wide association and other genetic association studies

Genes (30):
ACTL6B, AMER1, ANO1, BMPER, COL2A1, DCHS1, ERF, FAT4, FBN2, FGFR2, FLNB, FN1, GMNN, GNAS, H3-3A, HDAC4, HRAS, IL10, LTBP4, MMRN1, OPHN1, ORC4, ORC6, PAX3, PRRX1,
RAB3GAP2, RPL5, SNRPB, SOX9, TRIM2
